Organism: Homo sapiens
Source: Harmonizome dataset InterPro Predicted Protein Domain Annotations
Set type: protein domain
Association: protein-protein domain associations by sequence similarity to domain signatures
Measurement: association by computational motif search

Genes (28):
- INHBC (inhibin subunit beta C)
- LEFTY1 (left-right determination factor 1)
- GDF11 (growth differentiation factor 11)
- GDF5 (growth differentiation factor 5)
- BMP8B (bone morphogenetic protein 8b)
- GDF2 (growth differentiation factor 2)
- GDF1 (growth differentiation factor 1)
- BMP10 (bone morphogenetic protein 10)
- BMP7 (bone morphogenetic protein 7)
- GDF3 (growth differentiation factor 3)
- BMP6 (bone morphogenetic protein 6)
- INHBB (inhibin subunit beta B)
- GDF6 (growth differentiation factor 6)
- GDF10 (growth differentiation factor 10)
- TGFB1 (transforming growth factor beta 1)
- GDF7 (growth differentiation factor 7)
- BMP4 (bone morphogenetic protein 4)
- LEFTY2 (left-right determination factor 2)
- MSTN (myostatin)
- BMP8A (bone morphogenetic protein 8a)
- TGFB2 (transforming growth factor beta 2)
- INHBE (inhibin subunit beta E)
- TGFB3 (transforming growth factor beta 3)
- BMP3 (bone morphogenetic protein 3)
- BMP2 (bone morphogenetic protein 2)
- BMP5 (bone morphogenetic protein 5)
- INHBA (inhibin subunit beta A)
- NODAL (nodal growth differentiation factor)

Set: Transforming growth factor-beta, N-terminal
Link: https://www.ebi.ac.uk/interpro/entry/IPR001111
